Gene set: acbd3
Organism: Homo sapiens
Source: Harmonizome dataset GeneRIF Biological Term Annotations
Set type: biological term
Association: gene-biological term associations from literature-supported statements describing functions of genes
Measurement: association by literature curation
acyl-CoA binding domain containing 3. The Golgi complex plays a key role in the sorting and modification of proteins exported from the endoplasmic reticulum. The protein encoded by this gene is involved in the maintenance of Golgi structure and function through its interaction with the integral membrane protein giantin. It may also be involved in the hormonal regulation of steroid formation. [provided by RefSeq, Jul 2008] (NCBI Entrez Gene Database, 64746)

Genes (4):
- PI4KB (phosphatidylinositol 4-kinase beta)
- PPM1L (protein phosphatase, Mg2+/Mn2+ dependent 1L)
- ACBD3 (acyl-CoA binding domain containing 3)
- GBF1 (golgi brefeldin A resistant guanine nucleotide exchange factor 1)
